Organism: Rattus norvegicus
Source: Gene Ontology annotations
Aspect: molecular function
Evidence codes: IBA biological aspect of ancestor; ISO sequence orthology

Genes annotated directly (3):
- Apoa2 (apolipoprotein A2): enables, ISO
- Apoc3 (apolipoprotein C3): enables, IBA; ISO
- Apoa1 (apolipoprotein A1): enables, ISO

GO term: high-density lipoprotein particle receptor binding
Binding to a high-density lipoprotein receptor.
Identifier: GO:0070653
Synonyms: HDL receptor binding; high-density lipoprotein receptor binding
Parent terms: is a lipoprotein particle receptor binding
